ferrous iron transmembrane transporter activity
Candida albicans SC5314, Gene Ontology annotations

Enables the transfer of ferrous iron (Fe(II) or Fe2+) ions from one side of a membrane to the other.

Identifier: GO:0015093
Parent terms: is a iron ion transmembrane transporter activity
Child terms with annotated genes: high-affinity ferrous iron transmembrane transporter activity (1)
Aspect: molecular function
Evidence codes: IBA biological aspect of ancestor; IMP mutant phenotype

Genes annotated directly (1):
- FTR1 (high-affinity iron permease): enables, IMP PMID:16113264; IBA

Genes annotated directly: enables, IBA (4):
FTH1, FTH2, FTR2, MRS4
